microRNA set: USP19
Species: Homo sapiens
Database: miEAA, miRTarBase mature

microRNAs (4):
hsa-miR-183-5p, hsa-miR-186-5p, hsa-miR-196a-5p, hsa-miR-615-3p
